Protobothrops jerdonii: curated Gene Ontology annotations
Source: UniProt-GOA
Evidence codes: EXP inferred from experiment; IDA direct assay; IPI physical interaction

venom-mediated suppression of platelet aggregation (biological process, GO:0044477)
- D1MGU1 (Snaclec jerdonibitin subunit beta): involved in, IDA PMID:21256857
- D1MGU0 (Snaclec jerdonibitin subunit alpha): involved in, IDA PMID:21256857

extracellular region (cellular component, GO:0005576)
- P0DW98 (Snake venom vascular endothelial growth factor toxin): located in, EXP PMID:26107411
- P0C6E4 (Zinc metalloproteinase/disintegrin): located in, EXP PMID:15364294
- P0DMU0 (Snake venom serine protease jerdonase): located in, EXP PMID:12897962
- B0ZT25 (Snake venom serine protease homolog): located in, EXP PMID:18590752
- Q9DF67 (Snake venom serine protease 2): located in, EXP PMID:15683874
- D1MGU1: located in, IDA PMID:21256857
- P0DMU1 (Beta-fibrinogenase jerdofibrase): located in, EXP PMID:11306131
- D1MGU0: located in, IDA PMID:21256857
- P83912 (Zinc metalloproteinase-disintegrin jerdonitin): located in, EXP PMID:14511668
- Q7ZZS9 (Zinc metalloproteinase/disintegrin): located in, EXP PMID:15037031
- P0DM43 (Thrombin-like enzyme jerdonobin): located in, EXP PMID:10736476

other organism cell membrane (cellular component, GO:0044218)
- D1MGU1: located in, IDA PMID:21256857
- D1MGU0: located in, IDA PMID:21256857

protein binding (molecular function, GO:0005515)
- D1MGU1: enables, IPI with UniProtKB:D1MGU0 PMID:21256857
- D1MGU0: enables, IPI with UniProtKB:D1MGU1 PMID:21256857
